# PMC2887259__F5

Organism: Homo sapiens
Source: Harmonizome dataset PFOCR Pathway Figure Associations 2023
Set type: pathway

Signaling cascades that regulate A (Pathway Figure Optical Character Recognition, )

Genes (11):
BDKRB2 CAT ELK1 FYN GAB2 GSK3B IGF1 IRS1 SLC18A2 TRAF2 VIP

Study: PMC2887259
Link: https://pfocr.wikipathways.org/figures/PMC2887259__F5.html
